renal D-glucose absorption
Canis lupus familiaris, Gene Ontology annotations

A renal system process in which D-glucose is taken up from the collecting ducts and proximal and distal loops of the nephron. In non-mammalian species, absorption may occur in related structures.

Identifier: GO:0035623
Synonyms: glucose reabsorption; nephron glucose absorption; renal glucose absorption
Parent terms: is a renal absorption; is a D-glucose transmembrane transport
Aspect: biological process
Evidence codes: IBA biological aspect of ancestor; IEA electronic annotation

Genes annotated directly (2):
- SLC5A4 (solute carrier family 5 member 4): involved in, IBA
- HNF1A (HNF1 homeobox A): involved in, IEA
